CD99 (Homo sapiens): relations recorded in curated interaction databases

CD99 interacts with ACE2 (BioGRID) [PMID 36584595]; ANPEP (BioGRID) [PMID 34709727]; ANXA2 (BIND/BioGRID/HPRD) [PMID 15388255]; ARF6 (BioGRID) [PMID 34079125]; ARL15 (BioGRID) [PMID 35844135]; B3GAT1 (BioGRID) [PMID 34079125]; BCAP31 (BioGRID) [PMID 34079125]; CAV1 (BioGRID) [PMID 34079125]; CD81 (IntAct) [PMID 32900848]; CDC42 (BioGRID) [PMID 31871319]; CDH1 (BioGRID) [PMID 25468996]; CFTR (IntAct) [PMID 36012204]; COX8A (BioGRID) [PMID 34079125]; CXADR (BioGRID) [PMID 34079125]; DERL1 (BioGRID) [PMID 34079125]; DNAJC5 (BioGRID) [PMID 33957083]; ELOVL5 (BioGRID) [PMID 34079125]; ENTR1 (BIND/BioGRID/HPRD) [PMID 15388255]; FTH1 (BIND/BioGRID/HPRD) [PMID 15388255]; GJA1 (BioGRID) [PMID 34079125]; GJD3 (BioGRID) [PMID 34079125]; HNRNPL (BioGRID) [PMID 28611215]; HRAS (BioGRID) [PMID 30639242]; KCNK3 (IntAct) [PMID 36012204]; KPNB1 (BIND/BioGRID/HPRD) [PMID 15388255].
CD99 interacts with KRAS (BioGRID) [PMID 34079125]; LAMP1 (BioGRID) [PMID 34079125]; LAMP2 (BioGRID) [PMID 34079125]; LAMP3 (BioGRID) [PMID 34079125]; LAMTOR1 (BioGRID) [PMID 34079125]; LYN (BioGRID) [PMID 34079125]; MARCKS (BioGRID) [PMID 34079125]; MTNR1A (IntAct/BioGRID) [PMID 26514267]; MTNR1B (IntAct/BioGRID) [PMID 26514267]; PANX1 (BioGRID) [PMID 34079125]; PMAIP1 (BioGRID) [PMID 32913203]; PPIA (BIND/BioGRID/HPRD) [PMID 15388255]; RAB11A (BioGRID) [PMID 34079125]; RAB2A (BioGRID) [PMID 34079125]; RAB35 (BioGRID) [PMID 34079125]; RAB4A (BioGRID) [PMID 34079125]; RAB5C (BioGRID) [PMID 34079125]; RAC1 (BioGRID) [PMID 31871319]; RAC2 (BioGRID) [PMID 31871319]; RAC3 (BioGRID) [PMID 31871319]; RHOA (BioGRID) [PMID 31871319]; RHOB (BioGRID) [PMID 31871319, 34079125]; RHOC (BioGRID) [PMID 31871319]; RHOD (BioGRID) [PMID 31871319]; RHOF (BioGRID) [PMID 31871319].
CD99 interacts with RHOG (BioGRID) [PMID 31871319]; RHOH (BioGRID) [PMID 31871319]; RHOJ (BioGRID) [PMID 31871319]; RND3 (BioGRID) [PMID 31871319]; RPS6KA2 (BioGRID) [PMID 31678930]; SGTA (BioGRID) [PMID 21988832]; SLC16A1 (BioGRID) [PMID 35271311]; STX4 (BioGRID) [PMID 34079125]; STX7 (BioGRID) [PMID 34079125]; TMEM17 (IntAct/BioGRID) [PMID 26638075]; TMEM216 (IntAct/BioGRID) [PMID 26638075]; TMPRSS11B (BioGRID) [PMID 34709727]; TRIM67 (BioGRID) [PMID 36215168]; TRIP13 (BIND/BioGRID/HPRD) [PMID 15388255]; UBE2H (BIND/BioGRID/HPRD) [PMID 15388255]; UBQLN1 (IntAct/BioGRID/HPRD) [PMID 16189514]; UBQLN4 (IntAct/BioGRID/HPRD) [PMID 16713569]; ZFPL1 (BioGRID) [PMID 34079125]; ZRANB1 (BioGRID) [PMID 35944360].